Disease: capillary leak syndrome
Species: Homo sapiens
Database: Alliance of Genome Resources disease annotations
Description: A capillary disease characterized by hypotension, hypoalbuminemia, and hemoconcentration resulting from fluid and protein leakage out of capillaries into surrounding tissues.
Identifier: DOID:14400
Synonyms: capillary leak syndromes; Clarkson disease; clinical capillary leak syndrome; systemic capillary leak syndrome
Parent terms: is a capillary disease; is a syndrome
Evidence codes: IAGP association of genotype and phenotype

Associated genes (1):
- PON1 (paraoxonase 1): implicated, IAGP PMID:24808988
